PIP2(16:0/22:5(4Z,7Z,10Z,13Z,16Z))
Homo sapiens, Harmonizome dataset HMDB Metabolites of Enzymes

Link: http://www.hmdb.ca/metabolites/HMDB10049
Set type: metabolite
Association: protein-metabolite associations by manual literature curation
Measurement: association by literature curation

Genes (80):
ACAP1, ASAP1, ATP10A, ATP10B, ATP10D, ATP11A, ATP11B, ATP11C, ATP8A1, ATP8A2, ATP8B1, ATP8B2, ATP8B3, ATP8B4, ATP9A, CAVIN2, INPP5D, INPPL1, PIGA, PIGB, PIGC, PIGF, PIGG, PIGH, PIGL,
PIGM, PIGN, PIGO, PIGQ, PIGS, PIGT, PIGU, PIGV, PIGW, PIGX, PIGY, PIGZ, PIK3C3, PIK3CA, PIK3CB, PIK3CD, PIK3CG, PIP4P1, PIP4P2, PISD, PITPNA, PITPNB, PITPNC1, PITPNM1, PITPNM2,
PITPNM3, PLA1A, PLCB1, PLCB2, PLCB3, PLCB4, PLCD1, PLCD3, PLCD4, PLCE1, PLCG1, PLCG2, PLCH1, PLCH2, PLCXD1, PLCXD2, PLCXD3, PLCZ1, PLEKHA8, PLSCR1, PLSCR2, PLSCR3, PLSCR4, PLSCR5, PLTP,
PREX1, PTDSS1, PTDSS2, PTEN, TPTE2
